# PMC5927466-pbio.2005707.s008.xlsx-DN-POLG-Day3-down-Molecules

Organism: Homo sapiens
Source: Enrichr library Rummagene signatures
Set type: gene sets mined from supplementary tables of open-access papers
Resource: https://rummagene.com/

Labelled down (11):
ALDH1B1 BAAT CCNA2 CPOX DFFB FEN1 HSPA4 PRKAR1B PRPS2 UQCRFS1 UQCRFS1P1

Study: PMC5927466
